Disease: Agenesis of corpus callosum
Species: Homo sapiens
Database: DisGeNET, all sources
UMLS: C0175754
Class: Congenital Abnormality

Score 0.3 or more (3):
- DCC (DCC netrin 1 receptor)
- PAK3 (p21 (RAC1) activated kinase 3)
- SIN3A (SIN3 transcription regulator family member A)

Score 0.1 to 0.3 (221):
L1CAM, ARX, SLC12A6, BUB1B, CREBBP, FOXG1, SOX2, TUBA1A, ZBTB18, DISC1, CYP11A1, DHCR24, FGFR1, GLI2, GLI3, GPX4, NFIA, PYCR1, SLC25A1, VAX1, RPGRIP1L, MKS1, CDK5RAP2, ARID1B, EPG5,
EHMT1, TUBB2B, ABAT, ACACA, ACTB, ALX3, AMT, RERE, ATRX, BMP4, CDK5, CDK6, CENPF, COL4A1, COX7B, CPT2, CSF1R, CTNNB1, DAG1, DCX, PHC1, EFNB1, EML1, EMX2, EP300,
ERCC6, FKTN, GPC4, FGF8, FGFR2, FH, FLI1, GABRD, GAS1, GCSH, GDF1, GPC3, GLDC, HCCS, HNRNPU, HSPA9, IGBP1, IGF2, KRAS, LETM1, MID1, MYB, NFIB, NFIX, NODAL,
NPHP1, SIX6, OTX2, PDHA1, PRRX1, POU1F1, PROP1, PTCH1, RAD51, SALL1, SHH, STIL, SIX3, SKI, SMO, SOX3, TAF13, CRIPTO, TGIF1, NKX2-1, TP53, NSD2, NELFA, WNT3, ZIC1,
ZIC2, ZNF148, FZD3, ALX1, EOMES, OFD1, KCNAB2, DCHS1, HESX1, FOXH1, LARGE1, COPB2, RECQL4, NTN1, CEP135, BMS1, PTDSS1, KIAA0753, FIG4, ARNT2, KIF14, MED12, DNAL4, RXYLT1, TUBB3,
POMT1, B4GAT1, CIT, POLR3A, RAB3GAP1, CEP152, ANKLE2, NCAPD3, SPECC1L, ADNP, KAT6B, PIGN, KIF4A, RAB3GAP2, RTTN, AUTS2, PHGDH, HIBCH, B9D1, DLL1, SETD2, PYCR2, GMPPB, POMT2, CDON,
MRPS16, TRAPPC12, DACT1, MBTPS2, SUFU, TUBA8, BCL11A, NDUFB11, GTPBP2, AHI1, NDE1, PPP2R3C, DYNC2I1, FANCI, TMLHE, TRAPPC14, CWF19L1, POMGNT1, FLVCR2, FRMD4A, VAC14, CPAP, INPP5E, KIF15, KNL1,
WDR35, IFT80, ZSWIM6, SLC25A19, ALX4, PIEZO2, PRDM16, PORCN, BCL11B, TMEM237, FKRP, FAT4, MCPH1, DYNC2H1, NARS2, PGAP1, SPG11, CEP63, DDX59, POMK, MFSD2A, POMGNT2, DISP1, SHANK3, LHX4,
DYNC2I2, TICRR, CEP41, ADAT3, C12orf57, BORCS5, PROKR2, DIS3L2, B3GLCT, B3GALNT2, CEP120, SASS6, ASXL1, HYLS1, ASPM, WDR62, RSPO2, KIF7, CRPPA, RNU4ATAC, TMLHE-AS1

Score below 0.1, mostly text-mined (391):
EGFR, KIT, MYBL1, NOTCH1, MIR483, PRKAB1, ZEB2, PRKAA1, PRKAA2, CDKN2A, ERBB2, IGF1, NR5A1, HTC2, IGF1R, CXCR4, ACACB, CCND1, BCL2A1, RUNX3, ELAVL2, ESR1, SOX10, VEGFA, ZNRF3,
LOC110806263, APC, BRCA1, ERCC1, MTOR, HIF1A, MC2R, MDM2, PGR, PIK3CA, POMC, SST, TERT, TWIST1, VIM, AKT3, SLC12A7, RASSF1, SERPINA3, ACTG1, ACTG2, JAG1, XIAP, AQP1, ATM,
BCL2, CDH2, CDK2, CYP19A1, ESRRA, EZH2, FABP7, FOXM1, FOXO1, FN1, GNAS, HSP90AA1, IL6, INHA, STMN1, SMAD4, MEN1, MET, MRC1, MSH2, NEFL, PECAM1, ABCB1, PIK3CB, PIM1,
PIK3CD, PIK3CG, PPARG, PRKAR1A, MAPK8, PTEN, RARRES2, SKP2, SLC2A1, SMARCA1, SMARCA2, FSCN1, STK11, TOP2A, TYMS, VAV2, GEMIN2, BECN1, PROM1, SCAF11, PTTG1, NHERF2, LONP1, FHL5, ACOT7,
SMUG1, BBC3, DKK3, CD274, ENOPH1, ZNF462, ARMC5, ACTBL2, MALAT1, MIR139, MIR184, MIR195, MIR210, POTEKP, MIR335, MIR497, MIR503, POTEM, SCARNA22, ACADVL, ASIC2, ADK, AGT, AKT1, ALCAM,
ABCD1, ALOX15B, AMPD2, BIRC2, BIRC3, AQP3, ARSA, BARD1, BCL9, HCN2, BDNF, BNIP3, BRCA2, CAD, CASP3, CCNB1, CD14, CD36, CD44, CDA, CDK1, CDH1, CDKN1B, CGA, CP,
CRH, VCAN, CTBS, CTLA4, CYP2B6, CYP2C19, CYP11B1, CYP17A1, DAB1, DAPK1, DDT, DECR1, TIMM8A, SARDH, DNAH8, E2F1, EGF, EIF4E, EIF4EBP1, CTTN, EN1, EPHB2, ETV6, FCGR1A, FCGR1BP,
FGFR3, FOXO3, FOLH1, FOS, FOSB, GAA, GARS1, GATA6, GCG, GFAP, GHSR, GLP1R, SFN, GRIN2B, NR3C1, GSTP1, GUSB, HDC, HGF, HINT1, HLA-G, HOXA6, HSD17B4, HSPD1, ID1,
IFI27, IFNB1, IGF2R, IL2, CXCL8, IL13, ITGAV, JUN, JUNB, JUND, KIF22, KRT15, LHCGR, LRP2, EPCAM, MARCKS, MCAM, MEF2C, MGMT, KMT2A, MMP9, MPZ, MT-CO2, MUC1, MYC,
NAGA, NAGLU, NOS1, NOS2, NUMA1, PA2G4, PCNA, PLAG1, PMAIP1, PRKACA, PRKD1, MAPK1, PSMD9, PTGS2, PTK7, PTPRC, NECTIN1, ALDH18A1, RASGRF1, RFX3, RPS6KB1, RRM1, RRM2, S100A1, S100B,
SCN7A, SDHB, SFPQ, SGTA, SOAT1, SORD, SOS1, SOX4, SPN, SPOCK1, SPP1, SRC, STAR, STAT3, SULT2A1, SYP, TBX1, ZEB1, TCF21, TFAP2C, TGFA, TLR4, TSC1, UBC, KDM6A,
VEGFC, SF1, RAB7A, GHS, NR4A3, MLRL, AXIN1, AXIN2, PPM1D, DGKZ, CDK10, NCOA1, SPHK1, BCL10, AIFM1, DDX23, MED27, PCYT1B, APOBEC3B, MAD2L1BP, PCLAF, MELK, MFN2, GLYAT, ZNRD2,
DCTN6, LILRB1, SDS, HRH3, MMRN1, SPEN, KIF1B, TBC1D9, DICER1, NNT, LY96, PRPF31, PELP1, B3GAT1, MAT2B, OBP2A, SLC40A1, NEUROG3, PDE11A, TMED7, LEF1, SIRT6, NBAS, DCUN1D1, ULK4,
PBK, DIABLO, ACKR3, NDRG2, ARHGAP31, DOCK6, TRPV4, GAS5, NDRG4, PINK1, RTN4R, BIRC7, CORO7, LIN28A, PDCD1LG2, MED25, SESN2, KREMEN1, MINDY4, MAML2, FATE1, ZNF160, TMEM67, MRAP2, AZIN2,
CYP2U1, TXNRD3, TWIST2, EARS2, AMER1, PRICKLE1, KCTD11, SKA1, PCSK9, HMSD, EOGT, GADL1, TICAM2, SBSN, MIRLET7D, MIR150, MIR155, MIR183, MIR205, MIR21, MIR214, MIR222, MIR34A, MIR17HG, MIR431,
MIR511, SNORA21, UCA1, SCARNA4, SNORA51, MIR675, ZGLP1, FCGR1CP, PRINS, MIR1275, MIR1202, TMED7-TICAM2, MYB-AS1, MTCO2P12, H3P23, H3P10
